maintenance of transcriptional fidelity during transcription elongation by RNA polymerase II (GO:0001193)
Homo sapiens, miEAA, GO Annotations indirect mature

microRNAs (5):
hsa-miR-328-3p, hsa-miR-92a-3p, hsa-miR-1268a, hsa-miR-1180-3p, hsa-miR-1-3p
